Gene list: Decreased Circulating Glucose Level MP:0005560
Species: Mus musculus
Database: Enrichr library MGI Mammalian Phenotype Level 4 2024
Set type: genes associated with a phenotype
Resource: http://www.informatics.jax.org/

Genes (398):
Abca7, Abcb4, Abcc5, Abcc8, Abhd11, Abhd5, Acacb, Acadm, Acap1, Acsl5, ACSM2A, Adad2, Adar, Adcy3, Adora2b, Adra2a, Agl, Agpat1, Akap9, Akr1b10, Akt2, Ap1m2, Ap4e1, Apmap, Apoa2,
Apoe, Arhgap17, Arhgef10, Arrdc3, Asxl1, Atf4, Atp5mk, Atp8b1, Atxn2, Bach2, Baz1b, Baz2b, Bcat2, Bcs1l, Bmal1, Brd2, Brpf3, Bscl2, Bud23, Bzw2, C16ORF89, C1ORF127, C1qa, C1qtnf7, C2ORF73,
C3, Cacna1s, Cacna2d3, Camsap3, Cpb1, Cblif, Cbx5, Cbx6, Ccdc120, Cd300e, Cd5l, Cdc20, Cdh23, Cdk5rap1, Cdkal1, Cdo1, Cebpa, Cenpo, Ces1g, Chn1, Chrm3, Cidec, Clcn1, Clcn3, Clic5,
Clpp, Clstn3, Cnot3, Col18a1, Col1a1, Cpt1a, Crbn, Csnk2a2, Ctsa, Cxcl14, Cyb561, Cyth3, Dbh, Dcun1d3, Decr1, Dgat1, Dgkd, Dguok, Dhx30, Dlk1, Dnaja4, Dnajb3, Dnmt3a, Duoxa2, Dusp4,
Dynll1, E2f1, Edn2, Efna4, Efr3b, Eif2b5, Eif4g2, Elmod1, Enc1, Enpp5, Epb41l4a, Epm2aip1, Ercc1, Esr2, Faah, Fabp3, Fabp5, Faf1, Fam217b, Fastkd5, Fbxl19, Fbxo10, Fbxo30, Ferry3, Fgd5,
Fgf21, Fmo5, Foxi2, Foxo6, G6pc1, G6pc2, Gatm, Gc, Gbe1, Gcgr, Ghr, Ghrhr, Ghrl, Ghsr, Gimap6, Gk, Glmp, Gnao1, Gnas, Gnmt, Got1, Gpat3, Gpr68, Gpr82, Gsk3a,
Gsk3b, Gstm1, Gys2, H6pd, Hadh, Hadhb, Herc1, Hif1an, Hpse2, Hsd11b1, Hsd17b1, Hsf1, Hsf2, Hsf2bp, Htr2c, Hyal3, Ift88, Igf1, Igf2bp2, Ikbke, Il10rb, Il2ra, Inpp5k, Ipo11, Ipp,
Irgm1, Irs1, Irs4, Itch, Itga11, Itga8, Izumo1r, Jund, Kcnh6, Kl, Klf15, Klf16, Klk14, Krt80, Lclat1, Lcn2, Lep, Lepr, Lipn, Lmna, Lpcat3, Lrp6, Macrod2, Magel2, Gck,
Mapk13, Mapk14, Mapk8, Mbd5, Mboat4, Med11, Mier1, Minar2, Mir378a, Mlx, Mlxipl, Atr, Mpp3, Mrm3, Mrpl51, Mrps25, Mstn, Mtf1, Mtx2, Myo7b, Myorg, Nacad, Nampt, Ncoa3, Nek11,
Nemf, Neurl2, Nfe2l1, Nfe2l2, Nos3, Npm3, Nqo1, Nr1h4, Nr2c2, Nrn1l, Nsf, Nsun2, OASL2P, Ocstamp, Onecut1, Or4m1, Osm, P2rx2, Pank1, Parvb, Pck1, Pcsk1, Pcsk2, Pdk4, Pdlim4,
Pdyn, Pdzd2, Pfdn6, Pgr, Phkb, Phpt1, Pigc, Pik3r1, Pik3r2, Pitpnc1, Pitx3, Pnpla2, Pnpla7, Polg, Pomgnt1, Pou3f3, Ppara, Ppargc1a, Ppp1r35, Ppp1r3b, Ppp3ca, Prkab2, Prpf6, Pthlh, Ptp4a3,
Ptpn1, Ptpn11, Pus7, Rab11fip5, Rad21l, Rad51ap1, Rap2b, Rapgef3, Rasa1, Rasa3, Retn, Retreg3, Rfxap, Rgp1, Rims2, Rin3, Rint1, Rmi1, Rnf10, Rnf115, Rnf213, Robo4, Rpa1, Rps6kl1, Rrm2b,
Runx3, Samd4, Cd36, Scd1, Scube3, Sdha, Senp2, Sertad2, Setd5, Sgf29, Spp1, Sh3tc2, SI, Sik1, Sik3, Sirt6, Slc12a1, Slc13a5, Slc29a3, Slc38a2, Slc38a3, Slc39a8, Slc46a1, Slc5a1, Slc5a2,
Slc6a8, Smc5, Sms, Snrk, Snrpn, Snx15, Sod2, Sorbs2, Sphkap, Spns2, Sptb, Sptssa, Sptssb, Sqstm1, Sstr5, Stim1, Strn3, Stx18, Stx19, Stx6, Svep1, Syne3, Sytl4, Tbc1d1, Tbc1d4,
Tbr1, Tcf7l2, Tent5a, Tex101, Tex2, Tfap4, THUMPD3-AS1, Tmem18, Tmt1b, Tnf, Tnip1, Tnks, Tnni2, Tox4, Tpo, Trap1, Trip10, Tspan18, Ttll10, Ttll6, Txnip, U2surp, Ucp2, Ucp3, Umod,
Ush1c, Usp15, Usp32, Vax1, Vezt, Vgf, Vsig4, Vsig8, Wdr13, Wdr36, Wfs1, Whrn, Wwox, Xaf1, Ydjc, Ywhab, Zbtb43, Zdhhc4, Zfp219, Zfp503, Zmpste24, ZNF493, ZNF557
